Intestinal Helminthiasis
Homo sapiens, Rat Genome Database disease ontology annotations

Identifier: DOID:9001455
Parent terms: is a parasitic helminthiasis infectious disease; is a Parasitic Intestinal Diseases
Child terms with annotated genes: angiostrongyliasis (6); strongyloidiasis (2)
Evidence codes: ISO sequence orthology

Genes annotated directly (3):
- IFNG (interferon gamma): ISO PMID:29950724
- NFKB2 (nuclear factor kappa B subunit 2): treatment, ISO PMID:12370384
- NFKB1 (nuclear factor kappa B subunit 1): disease progression, ISO PMID:12370384

Further genes annotated to more specific terms (7):
IL18, IL33, IL33R, IL5, MAG, MBP, MOBP
